Organism: Mus musculus
Source: MSigDB 2026.2.Mm, GO cellular component

Members (9):
- Cd247 (CD247 antigen)
- Fcer1g (Fc receptor, IgE, high affinity I, gamma polypeptide)
- Fcgr4 (Fc receptor, IgG, low affinity IV)
- Lilra6 (leukocyte immunoglobulin-like receptor, subfamily A (with TM domain), member 6)
- Ms4a2 (membrane-spanning 4-domains, subfamily A, member 2)
- Pira12 (paired-Ig-like receptor A12)
- Pira13 (paired-Ig-like receptor A13)
- Pira2 (paired-Ig-like receptor A2)
- Pirb (paired Ig-like receptor B)

Gene list: GOCC_FC_RECEPTOR_COMPLEX
Fc receptor complex
Exact source: GO:0032997
